Organism: Rattus norvegicus
Source: Rat Genome Database disease ontology annotations
Evidence codes: ISO sequence orthology

Genes annotated directly (2):
- Ppfia3 (PPFI scaffold protein A3): ISO from ClinVar PMID:25741868
- Usp7 (ubiquitin specific peptidase 7): ISO from OMIM; ISO from ClinVar PMID:17576681

Disease: Hao-Fountain Syndrome
This disease is a neurodevelopmental disorder characterized by global developmental delay, variably impaired intellectual development with significant speech delay, behavioral abnormalities, such as autism, and mild dysmorphic facies.
Identifier: DOID:9001064
Synonyms: HAFOUS; HAO-FOUNTAIN SYNDROME DUE TO USP7 MUTATION; intellectual developmental disorder with impaired speech, behavioral abnormalities, and dysmorphic facies; USP7-related condition; USP7-related neurodevelopmental disorder
Parent terms: is a Facies; is a Neurodevelopmental Disorders
